brachyolmia-amelogenesis imperfecta syndrome
Mus musculus, Alliance of Genome Resources disease annotations

A syndrome characterized by skeletal dysplasia (broad ilia, elongated femoral necks with coxa valga, scoliosis), mild platyspondyly, short trunked short stature, and amelogenesis imperfecta that has material basis in autosomal recessive inheritance of homozygous or compound heterozygous mutation in the latent transforming growth factor beta binding protein 3 gene (LTBP3) on chromosome 11q13.

Identifier: DOID:0090143
Synonyms: DASS; dental anomalies and short stature; platyspondyly with amelogenesis imperfecta; selective tooth agenesis 6; skeletal dysplasia with amelogenesis imperfecta and platyspondyly; STHAG6
Parent terms: is a brachyolmia; is a autosomal recessive disease; is a amelogenesis imperfecta; is a syndrome
Evidence codes: IEA electronic annotation; TAS traceable author statement

Associated genes (1):
- Ltbp3 (latent transforming growth factor beta binding protein 3): implicated, TAS (Ltbp3<tm1Bdvc>) PMID:25669657 | implicated via orthology, IEA based on LTBP3 (Hsa)
